MP_DISORGANIZED_RETINA_LAYERS
Mus musculus, MSigDB 2026.2.Mm, Mammalian Phenotype Ontology

derangement of the pattern of the sheets of cells comprising the optic part of the retina

Exact source: MP:0001328

Members (19):
Pitx3, Tmem98, Trp53bp2, Ttpa, Mcph1, Alkbh1, Sox2, Cdkn1b, Ndp, Hes1, Vsx2, Col2a1, Rs1, Ccnd1, Ahr, Gt(ROSA)26Sor, Rorb, Cerkl, Rho
